Disease: Infant, Very Low Birth Weight
Species: Homo sapiens
Database: DisGeNET, all sources
UMLS: C0282667
Class: Disease or Syndrome

Score below 0.1, mostly text-mined (26):
TNF IL6 CD14 ACE MBL2 CRP CST3 FCGRT FUT2 IGF1 IL4 IL10 LCN2 NOS3 RAB27A CCL2 TGFB1 TLR4 USF2 MASP2 HPSE MBL3P CPAP NOD2 RAMAC
CCDC26
